# MP:0004016 decreased bone mass

Organism: Mus musculus
Source: Enrichr library MGI Mammalian Phenotype 2017
Set type: genes associated with a phenotype

Genes (35):
- Tob2 (transducer of ERBB2, 2)
- Rps6ka3 (ribosomal protein S6 kinase A3)
- Tmem178 (transmembrane protein 178)
- Lep (leptin)
- Iapp (islet amyloid polypeptide)
- Atp6v1h (ATPase, H+ transporting, lysosomal V1 subunit H)
- Pitx3 (paired-like homeodomain transcription factor 3)
- Btd (biotinidase)
- Runx3 (runt related transcription factor 3)
- Ptpn6 (protein tyrosine phosphatase, non-receptor type 6)
- Cldn18 (claudin 18)
- Cyp19a1 (cytochrome P450, family 19, subfamily a, polypeptide 1)
- Col10a1 (collagen, type X, alpha 1)
- Ghrhr (growth hormone releasing hormone receptor)
- Zscan10 (zinc finger and SCAN domain containing 10)
- Pyy (peptide YY)
- Fhl2 (four and a half LIM domains 2)
- Enpp1 (ectonucleotide pyrophosphatase/phosphodiesterase 1)
- Cd36 (CD36 molecule)
- Cartpt (CART prepropeptide)
- Adipoq (adiponectin, C1Q and collagen domain containing)
- Serp1 (stress-associated endoplasmic reticulum protein 1)
- Prlr (prolactin receptor)
- Mgp (matrix Gla protein)
- Rassf2 (Ras association (RalGDS/AF-6) domain family member 2)
- Vcp (valosin containing protein)
- Nlrp3 (NLR family, pyrin domain containing 3)
- Crtap (cartilage associated protein)
- Col1a1 (collagen, type I, alpha 1)
- Lrp5 (low density lipoprotein receptor-related protein 5)
- Fbn2 (fibrillin 2)
- Gnptab (N-acetylglucosamine-1-phosphate transferase, alpha and beta subunits)
- Cthrc1 (collagen triple helix repeat containing 1)
- Runx2 (runt related transcription factor 2)
- Esr1 (estrogen receptor 1 (alpha))
